RYBP (RING1 and YY1 binding protein)
Homo sapiens, TFLink, small- and large-scale evidence

Targets (1789):
C10orf143, NR2F2, APTX, VWA5B2, TUBGCP6, GSR, ZNF846, FAM32A, UBB, CALM2, PXN, HSPE1, RNF227, ACTR6, COXFA4, SMIM10, NFATC2, TXLNG, MED30, U2SURP, NHEJ1, BDNF, SPRTN, ANKRD34A, LPAR1,
TRPV4, EZH1, IRGQ, CDC37, ZNF540, ZNF248, MOAP1, KCNK10, TACR1, GPR161, DLX2, ADORA1, ACD, ADK, WTAP, CHAC2, INTS10, CDK5R1, PNPLA8, RUSC1, LGI4, LARP4, VPS25, HROB, SHISA5,
DDX5, ACSF2, ADCYAP1, ANKRD13B, ARVCF, P2RX1, CRABP2, DNAJC22, GLI3, GNA13, TRPC7, KLHL13, ANKRD40, TEDC1, PTH2, ALKBH2, TSLIG3C, CROT, NFKBID, RHBDF1, OLFM1, PHB1, ZNF8, CLPB, CAP1,
CALCB, LIPA, IPMK, HSPA6, NR4A2, ID3, CALM3, NKAIN1, CENPU, CCT7, TADA3, SMAD7, BASP1, ERP29, SMG7, P2RX6, TMEM132A, GATA3, FAM185A, TATDN3, NRP2, NPHS1, EFNA5, INTS14, SLC6A1,
CAV1, TLE2, SHC4, MDH1, HES1, H3C1, PSMB1, APLP1, SAXO5, UBE2I, RGL1, BCL2, SPRING, LRRC23, CYP27B1, CTPS2, SEMA3D, RPS4X, STUM, ERMP1, PDZD7, CACNB3, MED16, RIPK4, NLRP1,
MPP2, FSCN1, HES2, TUBA1C, RBM45, CAMKK1, ALG10B, CORO7, NUP133, FKBPL, ELP2, NSA2, DDX39B, HOXB8, ILK, GPR39, PCSK1, CTDSP2, HOXA10, ALDH3A2, TM6SF1, NOX5, SLC30A3, MRPS16, SACM1L,
SLX9, NR4A1, VPS13B, ZNF227, ZSCAN20, NXT2, C2orf76, EMC3, PRNT, MAPK11, ARMCX6, BRCA2, IGFBP3, FOXO4, HOXB3, POLR3G, SHTN1, RRM2, SUPT7L, PITPNM1, ONECUT2, CBR1, ZNF30, ID4, LASP1,
TINF2, U2AF1L4, RPS15, KCTD10, SH3GL2, ELOVL1, VSTM2B, SFMBT2, KCTD8, DMRTA2, P4HB, COL19A1, SDHAF3, SETMAR, STK11, CYB561D2, ATG12, IFNLR1, SMARCAL1, GLI1, COL4A5, DSC2, NAPG, CCDC3, PSD,
EXO5, METTL23, PGD, CAPN12, HNRNPU, CAPNS1, CKLF, SKIDA1, COPS2, RPL36, ADCY8, ITGA7, MIR1915HG, LONRF3, IGDCC4, ICAM5, UTP11, EP300, SYT7, COL24A1, TTLL13, ZBTB45, RRP8, MKRN3, CHST11,
TCP1, DHX40, TMEM69, SSBP1, ZEB2, TMCO1, CTSC, SKOR2, EPB41L4B, AK5, ZNF862, CNTRL, VIM, EXD1, RNF138, BRF2, SLC38A1, ESPN, PDZD11, MKX, ANXA6, HMCN2, AJUBA, VTI1A, LRSAM1,
NKX6-1, ZNF268, OLIG2, ZNF35, MCIDAS, POLR1G, SLC39A3, NEFL, BMS1, ZNF165, PLCD3, FBXL15, CRIP2, SEPTIN4, CEP95, CBX5, HELT, TBCC, TMEM121, CHRNB4, CCDC59, LINGO1, RAPGEF1, ZHX2, KLHL20,
FAM20B, GSDMA, CISD1, IGF2BP3, HELLS, PTPRG, EEF1B2, MRGBP, DHRS3, POLG, NPRL2, LTBP3, RERG, DMAP1, ETV4, NKX2-1, CREBL2, TRABD2A, KANSL3, PTEN, SMARCC2, PITPNM3, BLOC1S1, SAMD4B, PPID,
DAB2, HCN4, TAF15, EMX2, UBE3B, TENT5A, CFLAR, NT5C1A, OTUD6B, SLC60A1, RTL9, PTPN12, RNF25, NPR3, TRIM26, POU4F2, CYP26B1, RASGRF1, SUDS3, SDCCAG8, CCDC124, TASOR, NFKB2, GOSR2, PTCHD1,
NPTX1, TET1, XKR9, AMPD3, SNRNP35, VPS51, TFAP2E, DNAJB2, TMED3, DIP2C, FEZF2, NEURL1B, ERG, UBAP2, GABARAP, TRMT11, TAFA2, C19orf44, CWC27, SEPTIN5, THAP5, PRR5, CEP170, MRPS11, BCAR3,
MAP6, RFC1, NMNAT1, EEFSEC, RANGRF, NME1, PPP6R3, TTC4, SGMS1, SNX2, NDC80, PDE11A, SMARCD3, ERO1B, NANS, MCEE, MRPS31, BECN1, NOC4L, FAM161A, TMCC2, HS3ST6, MLEC, PAN2, ERCC1,
HYCC2, WWC2, POLR2H, TRAPPC12, FXYD7, DPH3, TTC13, ZNF207, FGD3, RARG, ADGRF2P, HAUS7, DUSP6, SLCO4A1, NBAS, GSTA4, CDKL3, B3GALT6, BAMBI, EGFR, ANKRD13C, PIANP, BOLA1, DNER, MXRA7,
CRHR1, ACP2, VIRMA, HS6ST2, SNAP29, LRRC49, MZT2A, RASAL2, DGCR8, CLVS2, NTNG1, CASKIN2, HTRA1, DCP1A, VRK3, ISL1, KIFC3, ADD2, TLR5, POLR2A, BRWD1, PLEKHF1, PPEF1, COX16, FNIP1,
C9, PSMF1, FAM76A, MYO3A, STX16, STK32C, SLC25A39, TRIM41, SMG5, FOS, NVL, TMED2, MORC2, AK2, MTPN, TCHP, PADI1, MSL2, FGFR1OP2, RBSN, ZNF793, ANK3, LAMA1, VSTM2A, CC2D2B,
ARHGAP12, CDK5RAP3, MRPL18, OXNAD1, DPP9, GRIN2A, ANXA11, SECTM1, CCNI, AURKAIP1, KDSR, C8orf44, VAMP7, BRCA1, TMED1, NPAS2, NINJ1, ARL15, RPS26, SLC35F2, SUMO1, RIMS2, CDK18, PTPN6, HMGN5,
RPS13, PECR, COA6, NQO2, PFKM, CIDEA, CCDC117, TASOR2, THAP10, MCRIP2, NBR1, PRDM2, ZNF284, SNX33, NKD2, PLEC, ABCF1, PARM1, TELO2, SMG8, CDK14, GSDME, TLL2, DHRSX, FBXL7,
ILF2, NUP43, NR1H3, ATG4B, ZNF283, BICRAL, PIGM, GUCY1B1, CCDC122, INTS13, ADAT2, POU3F2, CRLF1, STRIP2, EMC4, C2CD5, SLC35G1, DGAT2, ARRDC4, CBX4, PKNOX1, MRPL3, TPRG1L, TSPAN12, TNK2,
PGBD3, MTR, FSTL3, NUP188, AGBL5, HAUS5, SP6, ISLR2, TESK1, INTS12, RUNDC3A, MAOA, METTL15, SERTAD1, DUSP26, ATP1B1, ADAMTS9, NEMP1, HMX2, TSLIG1, PRMT7, KIT, SLC4A1AP, CNTNAP2, TBL1X,
NUP153, PLEKHD1, C17orf75, KLC4, TIMM9, WNT3A, TMED5, GABRA6, NME2, LAMB2, NR3C1, SBDS, RTEL1-TNFRSF6B, AKR1A1, PPP2R2C, PSMB3, MED26, VPS29, TMEM116, RETSAT, IL23A, EPHB2, HOMER2, INHBB, ADRB1,
CGGBP1, MAFB, DOCK9, SLC24A1, BMP4, KLRG2, MARVELD1, WNT10A, PHACTR1, MCUB, ZNF592, MYCN, HEXB, INSIG2, IRF4, POLR2I, RAB11A, LTBP4, RAB8B, STK36, ARF1, ZNF76, STAT3, PRAF2, CNOT6L,
IFT38, JOSD1, RAB3IL1, CKLF-CMTM1, SCRN2, IKZF5, KHSRP, RAB2B, SUV39H2, PLP1, GCGR, DDX17, NDUFS1, WDR62, EGLN3, FRMD5, MEIS2, CXCR4, RIPOR1, KCNK12, AGFG2, WNT6, HSPD1, ARPC4-TTLL3, CYB5R4,
RTKN, SLC7A2, LTN1, EFCAB7, GUCD1, COX8A, RHBDD2, FGF13, SEC13, DIPK2A, CENPP, KDM5A, RGMB, LYPD5, EIF2B1, NPAS1, NEMF, LTK, ZBTB40, INTS11, NPY, NIM1K, SLC29A3, TNFAIP3, DDX47,
ACTR1A, STX16-NPEPL1, WDR83OS, CALM1, PRADC1, WWOX, FGF9, UBE2L6, TBC1D19, RABL6, BCL2L11, HOXC4, DAXX, RAB3IP, PAAT, ELAVL2, PKN2, VSIG10, ACADL, PSMC2, PARP2, GRAMD1A, CAND2, TBX6, KBTBD7,
RNF130, STRA6, CALB1, MAPT, WDR36, KIF26A, BANF1, NAV1, GFI1, FOSL2, CCN1, ZAR1L, WLS, SOX14, C5orf34, SLC43A1, TP53I13, RPL4, MSX2, KAT6B, INTS2, OAS3, CYP51A1, GABRB2, DOCK10,
RCC2, DDN, TRIM25, TTC5, P3H4, KMT2D, ZNF221, MRPL46, HNF4G, RPTOR, MBP, VWA7, GPRASP3, ASCC1, GRIN1, ANKRD13C-DT, LHFPL4, VEZF1, SPAG8, ATP5PF, ZNF561, VDAC2, FOXK2, COPS7B, PPP1R3B,
ALOXE3, SOX3, OSCP1, PRKAR1A, S100A10, POM121L2, DNAJC6, PTPRS, LIMCH1, DIPK2B, SCD, DIRAS1, ADSS2, PCDH7, SHH, CXCL12, CHCHD4, PDE4A, AACS, CENPS, STOX1, PTPRB, HSPA12A, CAVIN1, RCOR1,
ZWILCH, ATF7IP, NSL1, TRIM9, PPP6R1, NUDT2, RBL1, TIA1, REL, EIF2B3, NPR1, SCAPER, NPNT, NOG, LRP2, SLC4A8, POLK, ZCCHC7, GTF3C4, AKAP7, PRPH, ARPC4, PER1, MAST1, SINHCAF,
DNAJB9, MEX3D, AP3S1, EGLN2, BMI1, TSPO, GJB1, MARCHF3, CZIB, CENPS-CORT, PRKCE, NXPH3, DCP2, ZZEF1, TSR1, PLK2, MRPL16, KDM3A, USP25, SH3BGRL, SMARCD2, JARID2, ETNK2, EMB, GRM8,
SREK1IP1, SERTAD3, AMIGO2, TMOD1, ALG10, FSD1L, KCTD16, AAR2, ZDHHC6, EIF3F, ADAMTS8, RTEL1, RPL36A, RHOB, COXFA4L2, FKBP15, LCN8, TRPC4, H4C1, METTL25, ODR4, TRIB2, PPP1R18, PPP4R3B, FBXO31,
NHLRC2, MEIS1, LZIC, FKSG49, HOXB4, POLR1C, MED23, NOLC1, NOL8, TOR1A, TAPBP, HSD11B2, FBN2, LRRC27, RAD9B, NFIA, NDUFB3, LRMDA, NOC3L, SLC26A2, FOXJ1, KNL1, SLC4A11, RNF207, AZIN2,
LHFPL3, ADCY7, AKAP9, COQ3, PLK3, GABPA, PLXNC1, NUMBL, ABT1, FUZ, ZNF829, RRS1, SNTG2, PXDN, KLHL28, PALM2AKAP2, IREB2, ASIC2, RPL37A, OSGEP, TRIM7, DTL, DIABLO, CNPY4, PLEKHO1,
SCN4B, ATOH8, TMEM59L, TWSG1, ECHDC2, ADAP2, CSMD2, SLIT2, SLC35E4, SEC22B, WDR89, PGAM1, MGA, STMN3, TRERF1, CD99L2, CEP131, ALKBH3, EXOSC2, ADCK5, STAG2, DPF3, VGLL2, METTL4, DCAF11,
ZNF629, PDLIM7, MAX, PSMB10, HEMK1, PSMD7, TMEM267, CCDC97, GLRA1, BTK, PPP1R13L, ZNF607, ZBTB35, SH3RF3, CH25H, SDC3, KCNH3, USP30, DOP1B, GABPB2, CCND3, NMI, PRR35, PCGF1, ACE2,
ARMC8, BRI3BP, LLGL2, SYNGAP1, ST3GAL5, BMPR1A, CAMK1D, METTL26, GPS1, EXD2, VCPIP1, TRIP4, STING1, SLBP, MPHOSPH10, CAMK2N1, TMEM178B, KIAA0586, RNASE4, UAP1L1, FLVCR1, NKX6-2, SLC7A6OS, ANG, ITGA8,
RBM42, MBLAC2, AFF1, TPR, TOP3A, DPYSL2, ZSCAN25, TSLIG3B, ITGB3BP, B4GAT1, ZNF24, UBA5, CCNB3, KCNQ4, SLC39A6, CDHR1, MAGEC2, TGFB2, LRRC20, ZFP30, OSBPL1A, SETD7, MAN2C1, NAB2, HTR5A,
EDIL3, GDF7, EHBP1L1, MBNL3, TAGLN2, IGF2BP1, BCL11A, TRIM14, PPM1H, TTI2, SLC16A2, ANTXR1, AIDA, KCND3, NCR3LG1, PEX3, SORCS3, CRADD, WBP1, APBA2, MLF2, TPRN, TIMP1, SPRY4, ZNF593,
CALY, ARFGEF3, C3orf38, YIPF3, SNAPC5, SNRPD3, ZNF92, L3HYPDH, ZNF234, ENAH, HNRNPA1, PFKP, MTF2, XPNPEP1, HMGN4, CHPT1, INPP4B, ARMC3, PPP2R3C, HUS1, FIBCD1, SETD1A, MAD1L1, CYREN, FGF5,
INTS6L, MNAT1, ZNF711, SPAG16, TAF7, TXNDC16, GABBR2, PHIP, HSCB, RPP38, STX18, RIPOR2, BHLHE41, POLR3E, RBM15, TOP3B, SNRPB2, NCOA7, WDR4, ZNF585B, ENKUR, CYP4X1, CHFR, ZNF879, JUN,
FBLL1, ZNF461, TSEN54, THAP9, KISS1R, C5orf47, BTG2, PALS1, SHF, CCT5, AHSA2P, PHACTR2, EXOC3L4, NABP1, HEBP2, TK2, TMEM105, SF3A3, LTC4S, ANKRD27, ATRAID, RGS9BP, GRIK3, NR2E1, PTOV1,
GALK2, ZNF781, IKBKB, SH2D5, PARD3B, NRP1, CTDSP1, EGR3, NUF2, TARBP2, FOXC1, HMGB1, MSC, COQ8B, LOC112694756, SEMA3G, MTCL1, APOLD1, COMMD2, CSF1, BATF3, CALCOCO1, PLXNB3, PRRC2C, HDAC1,
MTMR4, BCL7C, MYNN, MLLT6, COMMD1, EOMES, MTARC1, FBXO38, GFM2, UBE2Q1, SF3B6, GBF1, RBM4B, CIRBP, BRIX1, USH1G, SMC5, RCOR3, KAZN, NHSL2, NPC1, NPDC1, PRKG1, ERCC6, E2F2,
CHAT, YME1L1, ALDH1L1, ZFAND3, CYB5D2, GLIPR1L2, CYP1A1, FEV, DNAAF11, KMT5B, CRYBG2, BRPF1, ASPHD2, PCED1B, RPL36A-HNRNPH2, NDRG4, VPS52, BNC2, EFEMP1, FBXW2, GINS3, ATAD1, DNM3, TTLL1, EPHB1,
ZNF473, ELMOD3, L3MBTL3, CHEK2, ZBTB16, RET, FIBP, KRT8, ACOT7, ITGA3, LRRC1, TFAP2A, NBL1, FHL1, RPL19, PPP5D1P, CDC7, STMND1, NEIL1, HJV, NDUFV3, CCDC102B, MIS12, GRPEL2, PRKAA1,
RAP1GAP2, GMDS, SPATA2L, LRP10, IRS1, RFX4, RGS16, ENTPD2, JKAMP, SMCR8, CYP2R1, MNT, RUBCNL, RHEB, MED12L, DNAJC11, CCDC107, RGS5, WDR31, DLL1, RPUSD3, GTPBP3, PHF6, PPFIA4, ELMOD1,
IGF2, SMIM10L1, CHRNA3, CDKN2D, WBP4, POLR3B, PDCD6, TNFRSF14, KIF7, GTF3C3, GARS1, RIPPLY2, PHLDB3, SOX6, DOLK, RTBDN, KCNJ5, ACAD11, DAPK1, RPA2, SSTR2, SPIN1, PIKFYVE, CCKBR, HMGA2,
DLL4, WDR83, MICB, CTXND1, GRIA4, WDR75, TAF6, C19orf38, SLC12A9, DNMT3B, PVALB, ISY1, SERINC2, RPLP0, TYW1, ABHD15, B3GNT7, NUP85, DUSP14, WRAP53, COQ6, IGFBP2, GAD1, MAGEC1, CDC42BPA,
AXIN2, RAB18, FAM120B, SLC35B1, BPHL, TOX4, MBD6, NUP88, TMX3, MCM10, MOCOS, EIF5A2, CCT6B, ERCC6L2, EXOSC3, ARHGAP4, EFCAB6, CCDC77, DIP2A, ATP8B2, ZNF536, ADSL, AEBP2, FRA10AC1, GALNT14,
KIAA1191, NCOA4, OPTN, SREBF1, TMPRSS2, ANKRD34B, EIF1AD, HOXA7, FAM53C, BNIP1, REXO4, OTOP2, PMEPA1, SLC25A53, IGBP1, CREB3, DCDC2, PRSS16, PLEKHG2, ENY2, LRFN2, DEPDC1B, FOXP4, TARDBP, MTERF3,
SUCO, GPA33, GFRA2, ADAM19, CNKSR2, ACBD6, TENT5C, ASAH2B, EP400P1, THADA, COL9A2, MIF4GD, CELF4, TNS3, KIF20B, TTC7A, SMOC1, CITED1, SUFU, FAAP20, DSTYK, INPPL1, CCT4, TLN1, KIF4A,
F3, RPL5, TSC1, GCHFR, EFNA2, AASDH, H2BC26, NUP54, PIM1, PDXK, KIF18B, ELANE, NOP16, PPP1R14C, SYN3, NKX2-3, APBA1, AGAP2, TNC, STX11, SLC13A4, TBX1, PTDSS1, PCLAF, LRPPRC,
HOXD11, PCNT, PHYHIPL, DCAF13, ZNHIT3, RPL27, CXXC5, ZNF839, IQGAP2, CDC42EP4, AP1S1, ZNF382, RPAIN, GTF2A1, AFDN, MEGF8, ECEL1, B9D1, COL15A1, RGS6, CHAC1, ZFP36, DNAJC2, CHD1, ALDH1A2,
MASTL, RPS14, PRDM8, MIDN, SOD2, BROX, PDGFA, SFSWAP, AMN1, TCTN3, MROH1, SKOR1, PPP1R12A, ZNF383, CFAP58, DACH2, AFF3, IARS1, SFR1, C20orf96, TSPAN31, COG2, PURA, RIMKLB, UNC45A,
MYL6, CACNG4, MRPL2, LRP6, SYTL4, FAM228B, ERBB3, CDIP1, STC2, CIMIP6, PHKA1, GPM6B, FAM133B, CKB, NCAM1, FBXO17, DCLRE1C, MAGEH1, PERM1, PROX1, BEGAIN, TBC1D16, GPBP1L1, UBC, FAM131B,
MTIF2, PLAUR, ACTN1, FOXL1, TMEM17, PLXDC1, ZYX, EPHA2, PARD6A, NCOR2, HSP90AB1, ENPP3, TTC9B, RTTN, GAS2L1, PRPF38A, KRT13, PAOX, RPS29, ISM1, MRPL39, RACK1, HNRNPUL1, CLDN23, HES7,
EDNRB, FLVCR2, C14orf132, PBX3, WAC, CORO6, EXOC8, ACHE, DDX50, RAB29, HOXB2, MYG1, GTF2H3, SH3RF2, SLC34A2, THAP7, CCT8, NDRG1, MEPCE, FTCD, DHDDS, CFAP418, TRAPPC2, ZBTB8B, CCDC177,
ZFYVE27, NFASC, ARHGAP22, NCAPD3, GSN, GATA6, GCC1, FKBP10, AP1S3, LSM5, GPRC5C, GALNTL6, WDPCP, TRIM67, SLC35G2, MFSD2A, EML2, CCDC66, RPL10, LRP3, NDUFS7, APP, ZNF404, STOML2, OTULINL,
KIAA0930, BCL11B, NRL, CAPS2, GNB2, POU2F2, C15orf40, RNF187, ZNF436, AAGAB, TTL, RGMA, SLC6A14, MGST3, CPNE5, RBBP7, AP3M2, TMEM242, ARHGAP1, TTLL7, MTSS1, PSME1, TAP1, TOR1AIP1, KMT2A,
TRIM36, MYOM2, EPHX1, MATK, LMX1B, DERL2, MFAP2, QARS1, SEC16B, H2AC25, INSRR, PRR14, SENP1, PTPN21, APC2, DAP, PAMR1, UPF2, GPATCH8, SCYL3, CHD2, PLXNA2, HECW1, MPP1, MRO,
BHLHE40, IGDCC3, SNF8, ZNF628, DYSF, ABTB3, SLC27A4, SEC31A, SEZ6L, ADM, ZNF576, MITD1, DDX18, DOC2A, VWA1, PAK3, STYXL1, GATAD1, EDRF1, KCNF1, MEF2C, CDC42SE1, ANXA2R, RAB27B, NGFR,
KY, SEMA3B, MAP1LC3B, MAGEE2, TBX21, WNT5A, TRIM33, FAM131C, AREG, NTRK3, KLHL22, DCAF1, SPOP, SPAG7, SLC37A1, SRSF6, SOCS2, TEFM, APOO, SOBP, IKZF2, VPS26C, ESAM, ZNF589, SLC8A3,
CABIN1, RASGRP4, LRRFIP1, CNIH3, TARS3, NDUFAF1, PCBP1, TMEM79, SAR1B, ENO2, MDH2, CCDC18, LEMD1, SLC27A6, TMEM259, GFI1B, SUB1, FRMPD4, PI4KA, PIGL, WDR91, ATP4A, ZNF608, IFFO2, DRG2,
COA3, EOLA1, OLFM2, TFR2, ZNF568, SGSM2, TCF3, NUP50, HOXD8, PDE4D, EXO1, NDRG2, HMGXB4, DCTPP1, KAT5, CAMK2D, VSNL1, CITED2, C2orf42, WDR11, DCLRE1A, ZNHIT6, IDH1, ZNF408, AOPEP,
WNT5B, PRMT5, SORBS1, HOOK2, PRKCG, IRAK1, C8orf58, DPF1, S1PR5, EIPR1, PRORP, STK10, ZBED3, HLA-F, RNASE11, TRIM45, SNX12, NFIC, SSBP4, PSMD3, DUSP1, PTMA, IQCH, ATL2, KMT2E,
KCNJ2, KDM5C, HSPE1-MOB4, TLE3, TIGD7, TRPC5, MDM2, GFY, CD24, KLF2, HOXC9, DDIT4, RPL32, FOXA2, PDE10A, OFD1, ATP8B3, ABCG4, SP7, SLC9A6, SPX, SS18, CERT1, TLCD3B, CNTD1,
SIX1, PTGES, PIP4K2A, FGFR4, TICRR, DHPS, MRPL30, FAT4, FBXL19, TMEM41A, ETV6, RNFT2, TXNRD1, TSSK3, DHX33, PPARG, RANBP17, SASH1, HIF1AN, TRA2B, FMC1, ZSCAN12, CHP1, S100A2, PRKCZ,
QKI, KRTDAP, AMER1, CYB5A, HOXA5, NMB, DBI, JMJD1C, SPAG6, SYT6, NRG4, PDE6D, TRAPPC2B, ATPSCKMT, PSTK, L1CAM, LTA4H, UNC79, RAMAC, PSENEN, CYP26A1, ZNF609, TMUB1, CELF6, ACO2,
DCAF8, SDE2, ARL4D, GLB1L, TBCB, CELSR1, WNK3, ZNF581, CFAP46, SCNN1A, PCYT1A, CTTNBP2, NANOS3, CEP43, CELSR3, FAM24B, LSR, NRAS, SNRPB, JMJD6, PNPO, SLC29A1, MARCKSL1, PNPLA6, KLHL21,
EIF3A, HS3ST2, NISCH, MED12, CCND2, DUSP9, FLT4, SPTBN4, RNF220, COL4A6, PVALEF, RPS18, HDAC8, RPS7
